Regulation of Wnt Signaling Pathway
Homo sapiens, miEAA, TAM Function precursor

microRNAs (6):
- hsa-mir-124-1
- hsa-mir-124-2
- hsa-mir-124-3
- hsa-mir-142
- hsa-mir-203a
- hsa-mir-203b
